# LHX1 (LIM homeobox 1)

Organism: Homo sapiens
Source: ChEA3 tissue library, retina
Content: genes co-expressed with the factor in samples of this tissue

Co-expressed genes (300):
CPNE4, TFAP2B, MUM1, TFAP2C, GGT7, USP43, PCDH19, RBM39, IGSF3, DNAAF9, NNAT, NAA40, NSG2, EWSR1, TRIM67, SRSF6, GAPDHP37, RGL4, TRA2A, OGT, RBFOX2, RBL2, RP11-513O17.1, STX16-NPEPL1, TEX14BP,
ASXL1, TRARG1, DDX17, SCN2A, ACIN1, SMARCC2, DYNC1LI2, ZNF337, ZNF827, CCNL2, VSTM2B, PAFAH1B1, PABPN1, SPIN3, B4GALNT1, BSDC1, RP11-403P17.5, LL0XNC01-116E7.1, DCTN5, TP53BP1, LRRTM2, CSRNP2, SETD5, CNTROB, DDR1,
MTCL2, KIAA0753, GDPD2, CELF1, CYP2D7, LGI4, DNMT3B, SUGP2, RHBDL3, FUS, ZNF276, CYP2D6, PILRB, DCAF8, UBTF, ARK2C, MTMR4, CELF5, LUC7L3, NCAN, CTA-246H3.11, STRIP1, FABP7, HNRNPA2B1, SPRY3,
CDH20, GTF2IP1, OLIG2, FAM168A, RAB11FIP1P1, LSM14B, HTR1B, CASK, PKIA, ILF3, TMEM35A, PREX1, HP1BP3, EPN2, IGLV1-62, EP400, SRSF5, LUC7L, ZNF133, RNF112, WASH5P, CTD-2575K13.6, HIP1, ZNF417, PLP1,
SON, ZACN, DSCAM, ZNF532, MBD1, CENPT, ZCCHC18, CADM3, PLPPR1, MATCAP1, CYP4F25P, RALGAPA2, ST6GAL2, NFATC2IP, PHF6, RRP7BP, KIZ, RBM5, ACTR5, SNRNP70, SCN3B, PIP4K2B, ZDHHC8BP, SALL3, AF011889.5,
RAE1, SEPTIN6, MCM3AP, MTERF2, NCAM1, NXF1, NONO, CDH2, NPIPP1, ZNF235, DYNC1I2, RBM6, PLCG1, MSL1, GATB, PAXBP1, YWHAE, NXF2B, KHDRBS1, ZNF285BP, SEPTIN3, BNIP3P9, ADAMTS10, SRRM2, ZNF740,
FTLP12, PMFBP1, ADNP, NINL, CENPVL1, RP11-141O19.1, CPSF7, RTN4, THOC2, IL1RAPL2, STAG3L5P, HMGN1, ZNF182, YPEL1, CRAMP1, TTC31, DENND11, LUZP2, SLC35E2B, CMTR1, AC138969.4, ADAMTS18, CHD8, AGK, TARDBP,
NLGN3, ARGLU1, INTS6L, ASXL3, MYO15B, CTC1, NCBP3, INTS3, CAPRIN2, JADE3, ZNF550, POLR3F, ZNF207, WSCD1, LRRC37B, ZNF558, DDX39B, MKS1, FNBP4, CGN, PTPRF, RP11-258C19.4, SMARCE1, DLG3, BLCAP,
ETV5, KDM2A, ZNF841, SPIN4, KB-1269D1.8, ZNF528, CHD2, LUC7L2, RPS26P24, MBTD1, DPF1, PAK3, TTC14, RAB6D, KCNC3, VSX2, CDK3, CH17-258A22.4, SP1, CXXC4, PJA1, KHNYN, RBM4B, RP1-20N2.7, CCP110,
CLK1, GRXCR1, PHC1, TCP11X2, CTCF, ZNF45, LOC102724594, POGZ, RP11-293D9.2, TFAP2A, ARHGAP33, ZNF749, SHD, YWHAB, CFL1P8, HDAC6, OGA, MKRN1, DAPK1, NPPA, LRRN3, NREP, AFG3L1P, SLC25A27, DMTF1,
OFD1, DGCR8, CACNG7, NCOA5, PSME3IP1, ANKFY1, LSM11, PMEPA1, AP4B1, GTF2IP4, STMN1, WSB1, JPH4, ZNF711, SLC26A10P, GNG2, ANKZF1, ZNF300, RIMS3, MYB, KDM4A, AHSA2P, DRP2, NES, ZNF251,
TMTC2, RP11-1212A22.4, PLXNA2, DDX5, MAT2A, RP3-389A20.5, MRPL9P1, PLEKHG2, CBX1, ANP32A, SFPQ, CNTNAP4, OSGEP, SSH2, THOC1, NLGN2, ZNF551, SRSF11, RBMX, ASCL1, FAM111A, RASA4, AC240274.1, SLC25A14, MAGEE2
